Organism: Xenopus tropicalis
Source: Alliance of Genome Resources disease annotations
Evidence codes: IEA electronic annotation

Associated genes (2):
- gnpat (glyceronephosphate O-acyltransferase): implicated via orthology, IEA based on GNPAT (Hsa), Gnpat (Mmu)
- LOC100494829 (dihydroxyacetone phosphate acyltransferase): implicated via orthology, IEA based on GNPAT (Hsa), Gnpat (Mmu)

Disease: rhizomelic chondrodysplasia punctata type 2
A rhizomelic chondrodysplasia punctata that has material basis in autosomal recessive inheritance of homozygous or compound heterozygous mutation in the GNPAT gene on chromosome 1q42.2.
Identifier: DOID:0110852
Synonyms: Chondrodysplasia punctata, rhizomelic, due to DHAPAT deficiency; Chondrodysplasia Punctata, Rhizomelic, Due To Dihydroxyacetonephosphate Acyltransferase Deficiency; DHAPAT deficiency; Dihydroxyacetonephosphate acyltransferase deficiency; Glyceronephosphate acyltransferase deficiency; Glyceronephosphate O-Acyltransferase Deficiency
Parent terms: is a rhizomelic chondrodysplasia punctata
